# PMC10037107-JEM 20221755 TableS7.docx-0-IL-4 STAT6 Targets In Unstim STAT6

Organism: Homo sapiens
Source: Enrichr library Rummagene transcription factors
Set type: gene sets mined from supplementary tables of open-access papers
Resource: https://rummagene.com/

Genes (16):
XBP1, NDUFA5, ETS2, GCSAM, DCK, SNTB1, SMIM26, STK17B, BCL6, COX20, ST8SIA4, FAM171A1, IL4R, MBNL1, CENPH, NDUFB5

Study: PMC10037107
